Gene set: BL2780 (SUV39H1)
Species: Homo sapiens
Database: Harmonizome dataset NURSA Protein Complexes
Set type: protein complex
Association: protein-protein complex associations by identification of protein in complex recovered using IP-MS
Measurement: protein complex by immuno-precipitation followed by mass spectrometry

Genes (193):
ACTG1, ACTG2, ACTL6A, AHNAK, ANLN, ARID2, BAG3, BCL3, BPTF, BRSK2, C2CD3, CBFB, CBX8, CCAR2, CPSF6, DCD, DDB1, DDX17, DDX21, DDX23, DDX39A, DDX46, DDX5, DDX6, DHX15,
DHX8, DSP, EDC4, EEF1A2, EFTUD2, EIF4A3, ELAVL1, EP300, EVI5L, FHL3, FLNA, GATAD2B, GCN1, GMDS, GORAB, GTF2I, GTF3C1, GTF3C5, HNRNPC, HNRNPCL1, HNRNPH1, HNRNPK, HNRNPM, HNRNPR, HNRNPU,
HSP90AB1, HSPA1B, HSPA1L, HSPA2, HSPA5, HSPA6, HSPA8, HSPB1, ILF3, INPP5F, KAT8, KCTD3, KIF15, KIF23, KIF5A, KIF5B, KIFC1, KPNA2, KPNB1, LIG3, LMNA, MAP4, MATR3, MCM7, MDC1,
MED24, MED27, MKI67, MRE11, MSH2, MSH6, MSL1, MSL2, MSL3, MTA2, MTREX, NCBP1, NCOR1, NFKB1, NFKB2, NLK, NMNAT1, NPM1, NUDT21, NUMA1, NUP50, OSBPL10, OSBPL9, OXR1, PABPC1,
PABPC4, PABPN1, PARP1, PBRM1, PCBP1, PCBP2, PCNP, PFKP, POLDIP3, POLR1E, POLR1G, PPP1CB, PRC1, PRDX1, PRPF40A, PRPF8, PSMD3, PTBP1, PUF60, QKI, RACGAP1, RBM15, RBMX, REL, RELA,
RFC2, RFC3, RFC4, RFC5, RIF1, RPL13, RPLP0, RPS3, RPS3A, RPS8, RUNX1, RUVBL1, RUVBL2, SART1, SCAF4, SCML2, SEPTIN2, SEPTIN8, SEPTIN9, SF3A1, SF3A2, SF3A3, SF3B1, SF3B2, SF3B3,
SF3B4, SHKBP1, SMARCA4, SMARCA5, SMARCC2, SMARCE1, SMC1A, SNRNP200, SNRPA, SNRPA1, SNRPB2, SNRPN, SRRM2, STRIP1, SUPT5H, SYNCRIP, TARDBP, TBL1XR1, TCOF1, TENT2, TNIP2, TOP1, TOP1MT, TOP2A, TOP2B,
TPR, TUBA1C, TUBA3E, TUBB, TUBB2A, TUBB3, TUBB4B, TUBB6, TUBB7P, U2AF1, U2SURP, VIM, VTA1, WRNIP1, WTAP, ZC3H13, ZFC3H1, ZNF318
